Organism: Homo sapiens
Source: Rat Genome Database disease ontology annotations
Evidence codes: IEP expression pattern; ISO sequence orthology

Genes annotated directly (4):
- DNMT1 (DNA methyltransferase 1): IEP PMID:22572543
- BTK (Bruton tyrosine kinase): disease progression, ISO PMID:31247078
- DNMT3B (DNA methyltransferase 3 beta): IEP PMID:22572543
- DNMT3A (DNA methyltransferase 3 alpha): IEP PMID:22572543

Disease: endometriosis of uterus
A uterine disease that is characterized by the presence of endometrial tissue grows outside of the endometrium, such as into the myometrium.
Identifier: DOID:288
Synonyms: adenomyosis; endometriosis interna; endometriosis of myometrium; myometrium endometriosis; uterine adenomyosis
Parent terms: is a endometriosis; is a uterine disease
